Organism: Bos taurus
Source: Gene Ontology annotations
Aspect: biological process
Evidence codes: IEA electronic annotation

Genes annotated directly (1):
- KPNA2 (karyopherin subunit alpha 2): involved in, IEA

GO term: entry of viral genome into host nucleus through nuclear pore complex via importin
Viral penetration into the host nucleus where the viral genome passes through the nuclear pore complex (NPC) using the cellular importin transport machinery.
Identifier: GO:0075506
Synonyms: entry of viral genome into host nucleus via cellular importin transport through the nuclear pore complex
Parent terms: is a viral penetration into host nucleus
